Organism: Mus musculus
Source: Enrichr library miRTarBase 2017
Set type: experimentally supported targets of a microRNA
Resource: http://mirtarbase.mbc.nctu.edu.tw/

Genes (63):
Trim56, Hpgds, Cd300a, Nol10, Ddx11, Gad2, Hyal1, Chic1, Chrnb4, Magt1, Nr2f2, Ca5b, Tprkb, Mau2, Gabpb1, Zbtb41, Kif5b, Hecw1, Abl2, Ybey, Glyctk, Nucleolin, Mtif2, Emc8, Adarb1,
Cntn2, Glrx2, Myl6b, C8ORF34, Luc7l2, Samd8, Npy1r, Slc6a2, Elf1, Galnt4, Nav1, Lpl, Tmem245, Usp45, Mc1r, Lats2, Stxbp4, Tmlhe, Camk4, Ccnd1, Nfatc3, Tns4, Pwwp2a, Mpv17, Fam168b,
Chek2, Dkc1, Ubxn2a, Ogdh, Ercc4, Acat1, Asxl2, Grm1, Anapc16, Mpp7, Cxcl11, Il10rb, Fbxl3

Gene set: mmu-miR-302a-3p
